# metalloaminopeptidase activity

Organism: Rattus norvegicus
Source: Gene Ontology annotations
Aspect: molecular function
Evidence codes: IBA biological aspect of ancestor; IDA direct assay; IEA electronic annotation; ISO sequence orthology; ISS sequence or structural similarity

Catalysis of the hydrolysis of a single N-terminal amino acid residue from a polypeptide chain by a mechanism in which water acts as a nucleophile, one or two metal ions hold the water molecule in place, and charged amino acid side chains are ligands for the metal ions.

Genes annotated directly (10):
- Rnpepl1 (arginyl aminopeptidase like 1): enables, IBA; IEA; ISO
- Metap1 (methionyl aminopeptidase 1): enables, IEA; IBA
- Metap1d (methionyl aminopeptidase type 1D (mitochondrial)): enables, IEA; IBA
- Lta4h (leukotriene A4 hydrolase): enables, IEA; ISO
- Rnpep (arginyl aminopeptidase): enables, IDA PMID:17142967; IBA; IEA
- Enpep (glutamyl aminopeptidase): enables, ISS; IBA; ISO
- Mmp14 (matrix metallopeptidase 14): enables, IEA; ISO
- Xpnpep1 (X-prolyl aminopeptidase 1): enables, IEA; ISS; ISO
- Xpnpep3 (X-prolyl aminopeptidase 3): enables, IEA; ISO
- Mmp16 (matrix metallopeptidase 16): enables, ISO

Genes annotated directly: enables, IEA (6):
- AABR07002969.1
- Aopep (aminopeptidase O)
- Lap3 (leucine aminopeptidase 3)
- Metap2 (methionyl aminopeptidase 2)
- Pepd (peptidase D)
- Xpnpep2 (X-prolyl aminopeptidase 2)

Genes annotated directly: enables, IBA (6):
- Npepps (aminopeptidase puromycin sensitive)
- Erap1 (endoplasmic reticulum aminopeptidase 1)
- Lnpep (leucyl and cystinyl aminopeptidase)
- Dnpep (aspartyl aminopeptidase)
- Anpep (alanyl aminopeptidase, membrane)
- Trhde (thyrotropin-releasing hormone degrading enzyme)

Identifier: GO:0070006
Parent terms: is a aminopeptidase activity; is a metalloexopeptidase activity
